GO term: RNA splicing
Species: Canis lupus familiaris
Database: Gene Ontology annotations
Description: The process of removing sections of the primary RNA transcript to remove sequences not present in the mature form of the RNA and joining the remaining sections to form the mature form of the RNA.
Identifier: GO:0008380
Parent terms: is a RNA processing
Child terms with annotated genes: RNA splicing, via transesterification reactions (339); RNA splicing, via endonucleolytic cleavage and ligation (12); snoRNA splicing (2)
Aspect: biological process
Further genes annotated only to more specific terms: 332
Evidence codes: IBA biological aspect of ancestor; IEA electronic annotation

Genes annotated directly (2):
- ACIN1 (apoptotic chromatin condensation inducer 1): involved in, IBA; IEA
- WBP4 (WW domain binding protein 4): involved in, IBA; IEA

Genes annotated directly: involved in, IEA (27):
SRRM3, SCAF11, PRPF18, SRSF1, MAGOH, TARDBP, SLU7, YJU2, U2AF2, LUC7L, NRDE2, CELF3, LUC7L2, PRP4K, SNRPD2, DDX47, SNRNP27, A0A8I3NP67, YJU2B, SRSF7, LOC478184, RNPC3, PRPF38B, RP9, LUC7L3,
FUS, CCAR2

Genes annotated directly: involved in, IBA (5):
GPATCH11, LOC488929, A0A8I3MLN3, WBP11, RBM8A

Genes annotated directly: involved in, IEA; IBA (4):
A0A8I3N326, A0A8I3Q0S2, MAGOHB, SCNM1
